nuclear rotation variant
Caenorhabditis elegans, WormBase phenotype annotations

Any variation in the rotation of centrosomes and associated pronuclei in one-cell embryo, occurring as a transition between pronuclear migration and pronuclear fusion compared to control.

Identifier: WBPhenotype:0000161
Parent terms: is a embryonic development variant; is a nuclear appearance variant

Genes whose perturbation gives this phenotype (1):
- txdc-9 (Thioredoxin domain-containing protein 9): (RNAi) WBPaper00006406
